# berotralstat

Organism: Homo sapiens
Source: Probes & Drugs

Targets (5):
- PLG (plasminogen): biochemical pActivity 5.4
- PRSS1 (serine protease 1): biochemical pActivity 4.96
- PRSS3 (serine protease 3): biochemical pActivity 4.96
- KLKB1 (kallikrein B1): inhibitor; biochemical pActivity 8.65; drug target
- PRSS2 (serine protease 2): biochemical pActivity 4.96
